negative regulation of activin receptor signaling pathway
Drosophila melanogaster, Gene Ontology annotations

Any process that stops, prevents, or reduces the frequency, rate or extent of the activity of any activin receptor signaling pathway.

Identifier: GO:0032926
Synonyms: down regulation of activin receptor signaling pathway; down-regulation of activin receptor signaling pathway; downregulation of activin receptor signaling pathway; negative regulation of activin receptor signalling pathway
Parent terms: is a regulation of activin receptor signaling pathway; is a negative regulation of transmembrane receptor protein serine/threonine kinase signaling pathway
Regulates: negatively regulates activin receptor signaling pathway
Aspect: biological process
Evidence codes: IGI genetic interaction; IMP mutant phenotype

Genes annotated directly (2):
- Fs (Follistatin): involved in, IGI with Actbeta PMID:18077144; IGI with Actbeta, myo, daw PMID:19241394
- mir-252 (mir-252 stem loop): involved in, IMP PMID:35100390
